Set: layer 6 of CCx
Species: Mus musculus
Database: Enrichr library Allen Brain Atlas
Set type: genes expressed above or below the brain average in a brain structure
Resource: http://www.brain-map.org/

Up-regulated or higher (301):
Asb7, Kcnh7, Mpzl3, Sigirr, Adgra1, Tmem63c, Cxcl12, Grm8, Ogfrl1, Lratd2, Nptx2, Uap1, Chsy3, Csn2, Ptp4a3, Slc8a1, Col12a1, Stx7, Nudt18, KIAA1107, Spry2, Rell1, Stard7, Galnt9, Hmgcr,
Zfpm2, Krt80, Ang, Wnt16, Sqle, KIAA1462, Osbpl10, Dusp7, Grm3, Osbpl3, Usf1, Far1, Dedd, Rhbdl3, Atrx, Creg2, Mbip, Gins1, Sla, Psme4, Rasal1, Dennd1a, Txndc16, Slc25a22, Sox8,
Sfxn3, Tjap1, Chst7, Slc25a42, Hcfc2, Cacnb4, Cfap251, Neurod6, Arhgap25, Fosb, Fam163b, Unc13a, Bbs1, Galnt14, Klhl21, Trpm5, Pdap1, Fmn2, Grik3, Dydc2, Map3k5, Zfp661, Myl4, Ankrd39, Adgrf1,
Prickle1, Zbtb7a, Sema5b, Ndufb9, Dlgap4, Igsf9b, Wipf2, Rxfp1, Amigo1, Wdr45, Olfm1, Vamp2, Mia2, Syf2, Wbp2, Chn1, Tanc2, Tpd52, Ccn2, Bsn, Aldh1b1, Prnp, Or4e2, Nanos3, Mybl1,
Smpd1, Arhgef3, Adamts18, Smap1, Adra1a, Htatip2, Dynll1, KIAA1217, Cdon, C4ORF46, Prap1, Nr1h4, Ppme1, Zbtb16, Ppid, Sft2d1, Jam3, Khdrbs3, Phf5a, Gpr176, Pcdha12, Igsf21, Sulf2, Adam10, Gba2,
Ppp2r2c, Serinc2, Nudt4, Kcnip3, Tbc1d24, Stmn1, Fam131b, Tmem74, Morn1, Tmem200a, B3galt2, KIAA1045, Trib1, Phka2, Arap2, Psmc2, Art3, Eps15, Ccn3, Mical2, Brd1, Psd3, Satb1, Arid3b, Bmp3,
Vhl, St6gal2, Zfp365, Sgtb, Zswim5, Rnf186, Slc4a10, Cel, Krt16, Nfix, Cort, Ptp4a1, Pde1a, Serpini1, C9ORF16, Sdk2, Herc4, Trmt1, Raph1, Tubgcp2, Hivep1, Ccn1, Cyp17a1, Tle4, Bsdc1,
Zmym2, Dennd5b, Cyb5r4, Dusp6, Hao2, Tshr, Fabp3, Pak5, Sstr4, Slc7a1, Srebf2, Adra1d, Doc2a, Stxbp5l, Gnl2, Rab26, Spock1, Tyro3, Dkk3, Chst3, Tox, Ppm1k, Alas2, Eif2b5, Ulk3,
Rgs11, Mta2, Tbr1, Fxyd7, Eef1d, Snw1, Pim3, Nipal3, Ndufc2, Grk3, Cxadr, Usp37, Slc49a4, Psmc3, Epn2, Amt, Jup, Clcn2, Sirpa, Cdk13, Ndst3, Etv5, Ipo5, Mall, Golga7,
Atp2a2, Pak1ip1, Chrna2, Rai14, Shisa5, Srpx, Septin3, Cwh43, Fer, Rbm18, Ier5, Top2b, Arhgap32, Wdr1, Frmpd4, Higd1c, Crkl, Tmeff1, Myo5a, Septin8, Slc15a4, Maf1, Fam117b, Lypd6, Ppara,
Ldb2, Hecw2, Rnpep, Opn1mw, Cdipt, Spire1, Csmd1, Tmem132a, Nudt16, Hip1r, Tmem64, Ltk, Limch1, Strbp, Scg3, Hs3st2, Ube2k, Satb2, Scai, Inppl1, Cd34, Dip2b, Nr4a1, Lefty2, Tfr2,
Cdh11, Fcer1a, B3galt1, Alx4, Msl3, Rock2, Ssbp3, Slc39a10, Spred1, Vipr1, Brd9, Kctd20, Socs3, C8ORF46, Abcb6, Ephb6, Ptgs1, St3gal5, Trak2, Slc1a2, Apba2, Gng12, Syngr1, Ybx2, Rab11fip4,
Dusp3

Down-regulated or lower (300):
Ampd2, Dhtkd1, Nfkbie, Cox10, Tmt1b, Cd274, Ecel1, Serping1, Isoc1, Itih3, Vwa1, Dnlz, Atp4a, Tmem207, Csnk1g3, Emilin2, Elmo3, Cysltr1, Comtd1, Aqp4, Aldh16a1, Baz2b, Mepe, Galk1, Tbc1d4,
Kcna10, Ret, C14ORF37, Mgarp, Slc41a3, Cep55, Qprt, Yars1, Dcdc2a, Itih5, UGT2B28, Pipox, Rc3h1, Cav1, Wdr18, Rassf8, Fzd9, Ccdc54, Dnajc1, Orc3, Cdh22, Slc36a4, Atp11c, Akap8, Slc4a4,
Stat5b, Mcf2, Cripto, Cmtm7, Atf3, Sox21, Sparc, Aox1, Ccdc78, F2, Spag1, Arhgap24, Pik3r4, Slc33a1, Tacr3, Ciao1, Renbp, Lmbr1l, C5ar1, Tnk1, Htr3b, Art4, Bub1, Rec8, Ehd2,
Rnf222, Serpind1, Naga, Rrad, Kifc1, Fshb, Proc, Itih2, Fhl5, ZNF208, Gpr171, Kctd9, Cntd1, Trpc7, Slc22a5, Rpl12, Sgpp1, Arhgap22, Abcc1, Cela1, Retn, Pctp, Mrps2, Tgif1, Sdc4,
Bcl7c, Lca5l, Rcan3, Gabrg1, Tbxas1, Vpreb3, Dmc1, Tbrg4, Irgm1, Phospho2, Cpa1, Dennd1b, Irx1, Nlrp5, Clcn5, Rbm47, Dctd, Fam149b, Gpc5, Mpped2, Cenpq, Bcl2l12, Ece2, Ankrd2, Fam199x,
C3, Zfp750, Ufsp1, Greb1, Nek5, Megf11, Foxb1, TTC30A, Ptgr2, Mrps12, Spon2, Slc38a4, Vat1, Pappa, Carns1, Foxd3, Fign, Etfa, Creb3l3, Dqx1, Gpld1, Dpy19l4, Peg10, Sbsn, Msn,
Klhl1, Calb2, Spry1, Ldoc1, Hlcs, Islr, Triobp, Gpx1, Polk, Mreg, Lrrc8e, Ikzf1, Ephx1, Rhbdf2, Lgals8, Ttc12, MGC50722, Adm, Amy2b, Atp13a4, Ttll3, Gckr, Zcchc4, Ehd4, Bnc1,
Abcg2, Aga, Cep350, Fasl, Hsd17b2, Nutf2, Mex3a, Rnase6, Accs, C19ORF47, Lrrc32, Traf3ip3, Isyna1, Nod2, Slc27a2, Ppcs, Pts, Isl1, Col11a1, Oas1b, Dlk1, Arhgef12, Ift52, Ccl19, Angpt1,
Ppox, Dach1, Lhx5, Rps13, Acads, Gmps, Cd8b1, Homer3, C1ql4, Heph, Gja8, Poc5, Sdcbp2, Adamts12, Mmp11, Inpp4b, Matn1, C1ORF53, Pigv, Arrdc1, Tmem120b, Slc29a1, Nr2f6, Dbi, Cul7,
Hc, Ankrd16, Rreb1, Aktip, Slc16a4, Zdhhc20, Fgl2, Tmco4, Galm, Ublcp1, Socs6, Card9, Nsun5, Crot, Peli3, Plcd4, UGT1A3, Ube2f, Caps2, Fgb, Adh7, Rgs1, C6ORF165, Bmp6, Zfp521,
Lpar3, Lamb2, Lama1, Cachd1, Ptpn18, Timd4, Ltbp3, C16ORF92, Sdc2, Kmt5c, Ccdc137, Lyz1, Cp, Haus8, Slfnl1, Sync, Prelp, Myo1f, Fam178b, C12ORF42, Tekt1, Tap1, Cblc, Pard3, Cbln4,
Hand1, Acyp2, Zfp423, Spg11, Prss56, Hyal3, Slc22a8, Ccl28, Rasa4, Gal, Crtap, Ggn, Gabrq, P4ha2, Cacng4, Golt1a, Zbbx, Adgrg3, Cideb, Fkbp14, Kif26b, Pcdhb16, Asah2, E2f2, Stc1
